Organism: Homo sapiens
Source: Rat Genome Database disease ontology annotations
Evidence codes: EXP inferred from experiment; IAGP association of genotype and phenotype; IEP expression pattern; IMP mutant phenotype; ISO sequence orthology

Genes annotated directly (83):
- ACTG2 (actin gamma 2, smooth muscle): IAGP from ClinVar PMID:24676022
- ACTL6A (actin like 6A): IAGP from ClinVar PMID:25741868
- AGT (angiotensinogen): ISO PMID:12399452 | treatment, IMP PMID:12399452
- ANKRD11 (ankyrin repeat domain 11): IAGP from ClinVar PMID:25741868
- AQP2 (aquaporin 2): ISO PMID:16641094
- ARID1B (AT-rich interaction domain 1B): IAGP from ClinVar PMID:25741868
- ARV1 (ARV1 fatty acid homeostasis modulator): IAGP from ClinVar PMID:25741868
- ASXL1 (ASXL transcriptional regulator 1): IAGP from ClinVar PMID:25741868
- ATP13A2 (ATPase cation transporting 13A2): IAGP from ClinVar PMID:25741868
- B3GAT3 (beta-1,3-glucuronyltransferase 3): IAGP from ClinVar PMID:16815917
- BMP7 (bone morphogenetic protein 7): IAGP from ClinVar PMID:27657687
- BRAF (B-Raf proto-oncogene, serine/threonine kinase): IAGP from ClinVar PMID:16439621
- CAMK2B (calcium/calmodulin dependent protein kinase II beta): IAGP from ClinVar PMID:28492532
- CDC42 (cell division cycle 42): IAGP from ClinVar PMID:25741868
- CLCNKB (chloride voltage-gated channel Kb): IAGP from ClinVar PMID:17185149
- COL4A1 (collagen type IV alpha 1 chain): IAGP from ClinVar PMID:17078022
- CREBBP (CREB binding lysine acetyltransferase): IAGP from ClinVar PMID:16757948
- CSNK2B (casein kinase 2 beta): IAGP from ClinVar PMID:25741868
- DDX3X (DEAD-box helicase 3 X-linked): IAGP from ClinVar PMID:25741868
- DMD (dystrophin): IAGP from ClinVar PMID:25741868
- EBF3 (EBF transcription factor 3): IAGP from ClinVar PMID:25741868
- EGR1 (early growth response 1): EXP from CTD PMID:25015655
- ERCC2 (ERCC excision repair 2, TFIIH core complex helicase subunit): IAGP from ClinVar PMID:25741868
- FBN1 (fibrillin 1): ISO PMID:15277214
- FGD1 (FYVE, RhoGEF and PH domain containing 1): IAGP from ClinVar PMID:14560308
- FGFR2 (fibroblast growth factor receptor 2): IAGP from ClinVar PMID:10067911
- FLNA (filamin A): IAGP from ClinVar; IAGP from ClinVar PMID:28492532
- FOXP1 (forkhead box P1): IAGP from ClinVar PMID:28492532
- FRRS1L (ferric chelate reductase 1 like): IAGP from ClinVar PMID:23056405
- GABRB2 (gamma-aminobutyric acid type A receptor subunit beta2): IAGP from ClinVar PMID:25741868
- GLI3 (GLI family zinc finger 3): IAGP from ClinVar PMID:25741868
- GNAS (GNAS complex locus): IAGP from ClinVar PMID:11784876
- GNB2 (G protein subunit beta 2): IAGP from ClinVar PMID:25741868
- HAVCR1 (hepatitis A virus cellular receptor 1): IEP PMID:21279810
- HOXA11 (homeobox A11): IAGP from ClinVar PMID:35253374
- IDH2 (isocitrate dehydrogenase (NADP(+)) 2): EXP from CTD PMID:27469509; IAGP from ClinVar PMID:20171147
- IL1B (interleukin 1 beta): ISO PMID:22150692
- ITPR1 (inositol 1,4,5-trisphosphate receptor type 1): IAGP from ClinVar PMID:28492532
- KAT6B (lysine acetyltransferase 6B): IAGP from ClinVar PMID:22265014
- KLHL40 (kelch like family member 40): IAGP from ClinVar PMID:23746549
- KMT2A (lysine methyltransferase 2A): IAGP from ClinVar PMID:22795537; IAGP from ClinVar PMID:25741868
- LAMA1 (laminin subunit alpha 1): IAGP from ClinVar PMID:28492532
- LCN2 (lipocalin 2): IEP PMID:21279810
- LRP5 (LDL receptor related protein 5): IAGP from ClinVar PMID:25741868
- LTBP4 (latent transforming growth factor beta binding protein 4): IAGP from ClinVar PMID:19836010; IAGP from ClinVar PMID:25741868
- MAGEL2 (MAGE family member L2): IAGP from ClinVar PMID:25473036
- MAN2B1 (mannosidase alpha class 2B member 1): IAGP from ClinVar PMID:16199547
- MAP2K2 (mitogen-activated protein kinase kinase 2): IAGP from ClinVar PMID:17366577
- MED12 (mediator complex subunit 12): IAGP from ClinVar PMID:25741868
- MED13L (mediator complex subunit 13L): IAGP from ClinVar PMID:25741868
- MT-ND5 (mitochondrially encoded NADH dehydrogenase 5): IAGP from ClinVar PMID:18977334
- NAA15 (N-alpha-acetyltransferase 15, NatA auxiliary subunit): IAGP from ClinVar PMID:25741868
- NF1 (neurofibromin 1): IAGP from ClinVar PMID:11292340
- NOTCH2 (notch receptor 2): IAGP from ClinVar PMID:21378985
- OTOA (otoancorin): IAGP from ClinVar PMID:28492532
- PCGF2 (polycomb group ring finger 2): IAGP from ClinVar PMID:25533962
- PDCD1 (programmed cell death 1): ISO PMID:16352741
- PDCD10 (programmed cell death 10): IAGP from ClinVar PMID:24689081
- PIGQ (phosphatidylinositol glycan anchor biosynthesis class Q): IAGP from ClinVar PMID:16199547
- PIK3CA (phosphatidylinositol-4,5-bisphosphate 3-kinase catalytic subunit alpha): IAGP from ClinVar; IAGP from ClinVar PMID:22209294
- PMS2 (PMS1 homolog 2, mismatch repair system component): IAGP from ClinVar PMID:21376568
- PTGER1 (prostaglandin E receptor 1): EXP from CTD PMID:30641090
- PTGES (prostaglandin E synthase): EXP from CTD PMID:22430074
- PTGS2 (prostaglandin-endoperoxide synthase 2): EXP from CTD PMID:22430074
- PTPN11 (protein tyrosine phosphatase non-receptor type 11): IAGP from ClinVar PMID:11704759; IAGP from ClinVar PMID:11992261
- RERE (arginine-glutamic acid dipeptide repeats): IAGP from ClinVar PMID:25741868
- RFXANK (regulatory factor X associated ankyrin containing protein): IAGP from ClinVar PMID:10803838
- ROBO2 (roundabout guidance receptor 2): IAGP from ClinVar PMID:25741868
- RYR1 (ryanodine receptor 1): IAGP from ClinVar PMID:23919265
- SACS (sacsin molecular chaperone): IAGP from ClinVar PMID:25741868
- SETBP1 (SET binding protein 1): IAGP from ClinVar PMID:25741868
- SLC2A10 (solute carrier family 2 member 10): IAGP from ClinVar PMID:17935213
- SLC34A1 (solute carrier family 34 member 1): ISO PMID:18550648
- SPG7 (SPG7 matrix AAA peptidase subunit, paraplegin): IAGP from ClinVar PMID:16534102
- SPTAN1 (spectrin alpha, non-erythrocytic 1): IAGP from ClinVar PMID:25741868
- TBX4 (T-box transcription factor 4): IAGP from ClinVar PMID:25741868
- TBXAS1 (thromboxane A synthase 1): ISO PMID:9261862
- TFAP2A (transcription factor AP-2 alpha): IAGP from ClinVar PMID:21204207
- TP63 (tumor protein p63): IAGP from ClinVar PMID:10535733
- TSC1 (TSC complex subunit 1): IAGP from ClinVar PMID:25741868
- UGP2 (UDP-glucose pyrophosphorylase 2): IAGP from ClinVar PMID:25741868
- VARS2 (valyl-tRNA synthetase 2, mitochondrial): IAGP from ClinVar PMID:25741868
- WDR44 (WD repeat domain 44): IAGP from ClinVar PMID:25741868

Genes annotated directly: IAGP from ClinVar (13):
KMT5B, UBE2A, COL2A1, SOX5, KANSL1, SPTBN4, DEAF1, TUBB, IGDCC4, PGLYRP3, GABRA4, BDP1, CIC

Further genes annotated to more specific terms (7):
SETD5, VHL, TIMP1, BMP4, TBX18, MMP9, HNRNPK

Disease: hydronephrosis
An urinary system disease that is characterized by swelling of one or both kidneys due to incomplete voiding of urine.
Identifier: DOID:11111
Synonyms: hydronephroses
Parent terms: is a urinary tract obstruction; is a kidney disease
Child terms with annotated genes: congenital anomalies of the kidney and urinary tract 2 (4); Au-Kline Syndrome (4)
